Organism: Homo sapiens
Source: Harmonizome dataset TargetScan Predicted Nonconserved microRNA Targets
Set type: microRNA
Association: target gene-microRNA associations predicted using nonconserved miRNA seed sequences
Measurement: association by computational motif search

Genes (372):
EPB41L3, YAF2, RBM12, CCNP, PROK2, ESYT3, TRIAP1, RP1L1, NCAPG, TMEM245, CHAMP1, CCR7, KBTBD7, GZMB, DMRT1, KDSR, CNNM4, ARFGAP3, PTGES3, SPATA3, ZFPM2, SDAD1, UTY, C4orf46, ELAC1,
VPS53, GPN1, RPN2, PRR20E, RBBP9, PRR20A, PIK3CG, AGK, PRR20B, PRR20C, PLCXD2, COL6A2, CHST2, PRR20D, KCNIP1, GABRG2, IL33, SLC7A6, ADCY2, KRT74, NEUROD4, MPP3, TRAF6, SOST, PSMA1,
AKAP19, PGLYRP4, AFF1, CRLS1, RAB6D, KRT24, PRR23C, WFDC12, NEK1, GPR156, ACSF3, CTTNBP2, CELSR3, CDAN1, SLC44A5, POLR2L, SHE, KIR2DS3, NUAK2, TSHR, PRDM7, ZNF510, SLC25A6, MUCL3, IP6K3,
PCSK6, WDR31, LY6K, PSMC2, LRP2, TLE2, NDP, SLC7A6OS, PRKCH, ZNF557, KIR2DS5, MATCAP1, DHX58, ESRP2, CCDC125, CPD, NMNAT1, NCAN, NKX3-1, DHX36, LIPG, SGCZ, RSPH1, CD180, LETM1,
MMP8, DCTPP1, WDR64, VWA1, IPO4, ABCF2, CHP2, JADE3, CHRNA10, TRAF5, CDC42BPA, VSIG1, MTAP, MSI2, RAPGEF6, LCE1C, PDE6G, ZNF599, PEBP1, RASAL1, SLC9A8, LINC02914, FCGR1A, EEIG1, PKD1L2,
LIX1, OAS3, AQP8, FOXQ1, GTF2A1L, RAB6A, ZFP36L2, CCDC117, PHF7, TWF1, COMMD10, LPCAT4, HM13, TUBGCP5, ZC3H7B, UBQLN4, CAMKV, WDFY3, PI4K2A, EMB, CYP8B1, SRP19, NCBP2, SLC20A2, CNTN5,
STON1-GTF2A1L, VXN, JMJD8, TBC1D24, ZDHHC12, SPDYE5, OLIG1, RAB10, COX15, PTPRT, PIM2, MSH3, RNF213, SIRPB1, PRPSAP2, FSIP1, PLCB1, RAMP1, PEF1, TMPRSS13, GAB3, ANP32E, CACNG8, IRGQ, SCML1,
RBX1, ERAP1, ATXN7L3B, DNAJB5, PRDM9, APOBEC2, TBC1D12, CYP7B1, CCDC174, CERS3, UHRF1, ALPG, FBXO40, IL17RD, ACOT13, MAOA, ACP1, SLC6A1, SEPSECS, GPR180, SLC45A2, ZNF821, NUP58, ARL10, CDIP1,
AGTPBP1, C10orf88, KMT5B, EXOC2, HOXB4, PTPN11, PDXP, GNA13, GET1, DNAJC18, DCK, ALDH3A2, RIMS4, TYMSOS, LINC01205, CTNNA1, TRDMT1, HOOK3, RNF125, STAM2, GOLPH3L, LINC02908, NRL, ZNF134, CIPC,
GUCA1A, SLC25A13, PURB, NAPG, DPY19L4, HNRNPLL, GEMIN7, TYW3, PALS2, SSPN, SLC2A1, DSCAM, ITPRIPL2, GRM6, SASH3, USP6NL, SMIM5, EML6, ARHGEF37, RANBP6, CAPRIN2, TSPYL4, DTYMK, SRGAP2, ZNF595,
RIC1, TAF9B, TAGAP, ZNF623, GSPT2, CRIPTO, NDFIP2, PHF2, GYS1, ZNF705D, UBL4A, MBNL2, CCDC102A, ZNF248, FLT1, VPS35, SPPL2B, CRACDL, PARP12, AKAP11, LRCH3, PRDM11, LEPR, NEK4, BORCS5,
GFPT2, MSR1, KRTAP4-12, RIPPLY1, ANKRD13C, EPM2A, SINHCAF, OR6A2, FAABTP, DMXL2, KLK4, INTS6, SYNPO2, DAZAP2, DIPK2B, POMT2, SLC26A5, NOX4, RFXAP, ADAMDEC1, IQSEC1, ADORA1, CC2D2B, GPT2, RNF150,
TOR1AIP2, AHCTF1, CAMK1G, ARID5B, HIPK3, C4orf33, TRIB2, TACC1, GLIS3, DNAJC6, MOB3B, RAPGEF3, LPCAT2, CISH, BAALC, PSMA5, PLAG1, FAM241B, KCNN3, EDEM1, S1PR1, ZNF189, APOC2, DDO, ENOSF1,
RLIG1, ZNF674, NELL1, MAPK9, SERINC1, TOMM20L, HTR3C, RAPGEF5, TTR, GPCPD1, ACSS2, BOLA1, CYGB, ANK3, ARAP2, PAK3, POLR2C, IGFBP4, PAFAH1B1, ADAR, ICE2, TINF2, NT5DC1, LYSET, B3GAT1,
PAICS, TUFM, DEDD, TNFRSF10D, VANGL1, SIN3B, ZNF317, PDCD6IP, NECAP2, TRIM44, AK9, WSB2, CCDC121, ZHX1, OR7D2, PITPNA, QKI, ZNF705A, TRIM66, CCDC3, STK35, GLDN

Gene list: hsa-miR-378
microRNA 378a. microRNAs (miRNAs) are short (20-24 nt) non-coding RNAs that are involved in post-transcriptional regulation of gene expression in multicellular organisms by affecting both the stability and translation of mRNAs. miRNAs are transcribed by RNA polymerase II as part of capped and polyadenylated primary transcripts (pri-miRNAs) that can be either protein-coding or non-coding. The primary transcript is cleaved by the Drosha ribonuclease III enzyme to produce an approximately 70-nt stem-loop precursor miRNA (pre-miRNA), which is further cleaved by the cytoplasmic Dicer ribonuclease to generate the mature miRNA and antisense miRNA star (miRNA*) products. The mature miRNA is incorporated into a RNA-induced silencing complex (RISC), which recognizes target mRNAs through imperfect base pairing with the miRNA and most commonly results in translational inhibition or destabilization of the target mRNA. The RefSeq represents the predicted microRNA stem-loop. [provided by RefSeq, Sep 2009] (NCBI Entrez Gene Database, 494327)
Link: http://www.targetscan.org/cgi-bin/targetscan/vert_70/targetscan.cgi?mirg=hsa-miR-378
